Organism: Mus musculus
Source: Gene Ontology annotations
Aspect: biological process
Evidence codes: ISO sequence orthology

Genes annotated directly (1):
- Cftr (CF transmembrane conductance regulator): involved in, ISO

GO term: negative regulation of type B pancreatic cell development
Any process that stops, prevents, or reduces the frequency, rate or extent of pancreatic B cell development.
Identifier: GO:2000077
Synonyms: negative regulation of pancreatic B cell development; negative regulation of pancreatic beta cell development
Parent terms: is a negative regulation of cell development; is a negative regulation of multicellular organismal process; is a regulation of type B pancreatic cell development
Regulates: negatively regulates type B pancreatic cell development
